Phenotype: Genital blistering
Species: Homo sapiens
Database: Human Phenotype Ontology gene annotations
Description: The presence of one or more bullae on the skin of the genital region, defined as fluid-filled blisters more than 5 mm in diameter with thin walls.
Identifier: HP:0031464
Parent terms: is a Blistering by anatomical location

Genes with this phenotype in their diseases (5):
- COL7A1 (collagen type VII alpha 1 chain): Autosomal recessive generalized dystrophic epidermolysis bullosa, severe form (ORPHA:79408, very rare); Recessive dystrophic epidermolysis bullosa inversa (ORPHA:79409, frequent); Localized dystrophic epidermolysis bullosa, pretibial form (ORPHA:79410); 1 more
- KRT14 (keratin 14): Autosomal recessive generalized epidermolysis bullosa simplex (ORPHA:89838, occasional)
- MMP1 (matrix metallopeptidase 1): Autosomal recessive generalized dystrophic epidermolysis bullosa, severe form (ORPHA:79408, very rare)
- KRT5 (keratin 5): Autosomal recessive generalized epidermolysis bullosa simplex (ORPHA:89838, occasional)
- COL17A1 (collagen type XVII alpha 1 chain): Late-onset junctional epidermolysis bullosa (ORPHA:79406)
